# Alport Syndrome, Autosomal Recessive

Organism: Homo sapiens
Source: DisGeNET, all sources
Class: Disease or Syndrome

Score 0.3 or more (5):
COL4A3, COL4A4, COL4A5, MYH9, NPHS2

Score 0.1 to 0.3 (1):
- MPV17 (mitochondrial inner membrane protein MPV17)

Score below 0.1, mostly text-mined (2):
- COL4A6 (collagen type IV alpha 6 chain)
- LAMB2 (laminin subunit beta 2)

UMLS: C1567744
